abnormality of pelvic girdle bone morphology
Homo sapiens, Harmonizome dataset HPO Gene-Disease Associations

An abnormality of the bony pelvic girdle, which is a ring of bones connecting the vertebral column to the femurs. (Human Phenotype Ontology, HP_0002644)

Link: http://compbio.charite.de/hpoweb/showterm?id=HP:0002644
Set type: phenotype
Association: gene-phenotype associations by mapping disease genes to disease phenotypes
Measurement: association by data aggregation

Genes (305):
ABCC9, ACP5, ACTA1, ACTB, ADA, ADAMTS2, AKT1, ALDH18A1, AMER1, ANKH, ANKRD11, ANTXR1, AP3B1, ARID1A, ARID1B, ARNT2, ARSB, ARX, ATP6V0A2, ATP7A, ATR, ATRIP, B3GALT6, B3GAT3, B3GLCT,
BAZ1B, BCR, BICD2, BMPER, BMPR1B, BRCA2, BRIP1, C12orf57, CANT1, CCBE1, CCDC22, CCDC8, CCN6, CD96, CEP152, CHD7, CHRM3, CHRNG, CHST3, CLCN7, CLIP2, COL10A1, COL11A1, COL11A2, COL1A1,
COL1A2, COL2A1, COL3A1, COL6A1, COL6A2, COL6A3, COL9A1, COL9A2, COL9A3, COLEC11, COMP, CPAP, CREBBP, CRKL, CRTAP, CTC1, CTSK, CUL7, DDR2, DHCR7, DHODH, DMPK, DOK7, DST, DYM,
DYNC2H1, DYNC2I1, DYNC2I2, EBP, EIF2AK3, EIF4A3, ELN, ERCC1, ERCC4, ERCC6, ERCC8, ESCO2, EVC, EVC2, EXOSC3, EXT1, EXT2, EYA1, EZH2, FAM111A, FANCA, FANCB, FANCC, FANCD2, FANCE,
FANCF, FANCG, FANCI, FANCL, FANCM, FBN1, FBN2, FERMT1, FGFR2, FGFR3, FIG4, FKBP10, FLNA, FLNB, FRAS1, FREM2, FUZ, GALNS, GATA1, GDF5, GJA1, GLB1, GLE1, GLI3, GLRA1,
GLRB, GNPAT, GNPTAB, GNPTG, GORAB, GPC3, GPC4, GPC6, GPHN, GPX4, GRIP1, GSC, GTF2I, GTF2IRD1, GUSB, HDAC6, HDAC8, HHAT, HOXA11, HSPG2, HYAL1, IDUA, IFITM5, IFT140, IFT172,
IFT80, IHH, INPPL1, IRX5, KANSL1, KAT6B, KCNJ8, KDM6A, KIF1A, KIF22, KMT2D, LBR, LETM1, LIFR, LIMK1, LMNA, LMX1B, LRP4, LRP5, MAPK1, MATN3, MBD5, MBTPS2, MKKS, MMP13,
MMP2, MMP9, MYBPC1, MYH3, MYH8, NDN, NELFA, NFIX, NIN, NIPBL, NSD1, NSD2, NSDHL, OBSL1, OCRL, OFD1, ORC1, PAFAH1B1, PALB2, PAPSS2, PCNT, PCYT1A, PEPD, PHEX, PHF6,
PIEZO2, PIGL, PIK3R1, PLOD1, POC1A, POMT2, PORCN, PRDM5, PTEN, PTH1R, PTPN11, PUF60, PYCR1, RAB23, RAD21, RAD51C, RAPSN, RBBP8, RBM8A, RECQL4, RETREG1, RFC2, RMRP, RNU4ATAC, ROR2,
RPS19, RPS6KA3, RUNX2, RYR1, SBDS, SCN9A, SEC23A, SELENON, SEMA3E, SERPINF1, SETBP1, SF3B4, SHOX, SHROOM4, SIL1, SLC26A2, SLC2A10, SLC35A3, SLC35D1, SLC39A13, SLC6A5, SLX4, SMAD3, SMAD4, SMARCA4,
SMARCAL1, SMARCB1, SMARCE1, SMC1A, SMC3, SMOC1, SNRPN, SOST, SOX11, SOX9, SPEG, SQSTM1, TBL2, TBX15, TBX2, TBX4, TBXAS1, TGFB1, THRA, TNFRSF11A, TNFRSF1A, TNNI2, TNNT1, TNNT3, TNXB,
TPM2, TPM3, TRAPPC11, TRAPPC2, TRIP11, TRPS1, TRPV4, TTC21B, TWIST1, UBE3B, UMPS, VANGL1, VCP, VDR, VIPAS39, VPS13B, VPS33B, WASHC5, WDR19, WDR35, WNK1, WNT3, WNT5A, WNT7A, XYLT1,
YWHAE, ZBTB20, ZC4H2, ZMPSTE24, ZNF469
